Organism: Homo sapiens
Source: miEAA, NPInter mature

microRNAs (1):
- hsa-miR-877-3p

microRNA set: MICU1
